CDCA7L (cell division cycle associated 7 like)
Homo sapiens, TFLink, small- and large-scale evidence

Targets (1):
- MAOB (monoamine oxidase B)
